# FAM69A

Organism: Homo sapiens
Source: miEAA, miRTarBase mature

microRNAs (12):
hsa-miR-144-3p, hsa-miR-545-5p, hsa-miR-374c-5p, hsa-miR-101-3p, hsa-miR-15a-5p, hsa-miR-302b-5p, hsa-miR-16-5p, hsa-miR-655-3p, hsa-miR-27a-3p, hsa-miR-302d-5p, hsa-miR-98-5p, hsa-miR-497-3p
